# xylosyltransferase activity

Organism: Canis lupus familiaris
Source: Gene Ontology annotations
Aspect: molecular function
Evidence codes: IBA biological aspect of ancestor; IEA electronic annotation

Catalysis of the transfer of a xylosyl group to an acceptor molecule, typically another carbohydrate or a lipid.

Genes annotated directly (2):
- LARGE2 (LARGE xylosyl- and glucuronyltransferase 2): enables, IBA; IEA
- LARGE1 (LARGE xylosyl- and glucuronyltransferase 1): enables, IEA

Further genes annotated to more specific terms (9):
GXYLT1, GXYLT2, POGLUT1, POGLUT2, POGLUT3, RXYLT1, XXYLT1, XYLT1, XYLT2

Identifier: GO:0042285
Parent terms: is a pentosyltransferase activity
Child terms with annotated genes: UDP-xylosyltransferase activity (9)
